Organism: Xenopus laevis
Source: Gene Ontology annotations
Aspect: molecular function
Evidence codes: IEA electronic annotation

Genes annotated directly: enables, IEA (4):
hal.2.L hal.2.S hal.L srr.L

Further genes annotated to more specific terms (4):
- ftcd.L (formimidoyltransferase cyclodeaminase L homeolog)
- sds.L (serine dehydratase L homeolog)
- sds.S (serine dehydratase S homeolog)
- sdsl.S (serine dehydratase like S homeolog)

GO term: ammonia-lyase activity
Catalysis of the release of ammonia by the cleavage of a carbon-nitrogen bond or the reverse reaction with ammonia as a substrate.
Identifier: GO:0016841
Parent terms: is a carbon-nitrogen lyase activity
Child terms with annotated genes: L-serine ammonia-lyase activity (4); histidine ammonia-lyase activity (3); threonine deaminase activity (3); formimidoyltetrahydrofolate cyclodeaminase activity (1)
